ZNF347 (zinc finger protein 347)
Homo sapiens, ChEA3 tissue library, pancreas

Content: genes co-expressed with the factor in samples of this tissue

Co-expressed genes (300):
ZNF765, LRRC57, ZNF793, ZNF383, ZNF665, AP4S1, ZNF101, ZNF611, ZNF527, ZNF891, ZNF506, ODF2L, ZBTB8B, ZNF556, ZNF713, INPP5B, IGHVII-30-43, CCDC122, HINFP, NMNAT1, RAD51D, ZNF829, GK5, KIF6, CA5A,
ZNF70, CFAP74, RPS6KA5, ZNF814, FAM221A, CCDC30, AGO3, C2orf92, TSPAN10, PUS7L, SFXN2, ZNF557, ZNF26, RP11-111M22.2, FCAR, ASB3, C4orf36, SAG, ADGRD2, GABPB2, ZNF8, NANOG, SCAND2P, ZNF788P, MTO1,
FAM227A, NOPCHAP1, USP8, SFT2D2, KPNA5, OPHN1, TRIM73, SPN, TAF8, C5AR2, RPAP2, ZBTB8A, ZNF791, SLC60A2, TMEM266, PDE6A, PPP5D1P, EFCAB6, CFAP97D1, CRYBB2P1, FRK, GTF2IP7, RNFT2, IL12RB1, ASTN2,
KIAA1328, CATSPERG, CYP4F8, USHBP1, TMEM212, RP11-307A17.2, CHST12, TSEN2, GTF2IRD2, ZNF37BP, ZNF382, NIBAN3, TMEM116, TCF23, TMEM45A, ZNF445, DRAXIN, HLA-DQA1, FAM228B, WDPCP, KCTD19, HYKK, N4BP2L2, ZNF426, CSPG4P12,
HELB, SLC35E3, SULT1B1, TCEANC2, PLEKHD1, CRX, MYLK3, CYP1A2, CFAP69, HTN1, MRPS17P1, OR7D2, SCAI, HERC2P8, COLEC12, PEAK1, ZNF19, ADAM32, ZNF605, CNKSR3, CCDC180, FTO, GOSR1, BLOC1S6, DRC8,
ZNF549, ASPA, MORC4, ZNF37A, RNF115, TMEM182, KCNG4, PXMP4, CLN5, PINLYP, RP11-124L9.2, ZNF844, CCL16, ZC3H12D, TRMT9B, AC017081.1, AC017081.3, CDKL5, SLC24A4, BORCS8, ZNF280D, INTU, EFHC1, ZNF439, GNRHR2,
ZNF283, FAM241A, MPV17L, ZNF490, ZNF562, GRM6, ZBTB37, ZNF471, HERC2P5, SLC1A6, LDHAL6CP, ARSG, MORN3, ALOX12P2, AC073065.3, RBM28, CYSLTR1, CCDC169, PGBD2, DDHD1, ZNF850, ORC4, CACNB4, NPFFR1, TBC1D8B,
GPALPP1, FSIP2, PCDHGA6, SMG1P7, RASEF, TPM3P9, TRPV3, PCBD2, C12orf76, ZNF440, CEP89, PARP15, RYR3, SEPTIN7P2, MIPOL1, KIR3DX1, ACBD7, HAMP, LCLAT1, ZNF529, ZNF264, SIGLEC10, C2CD3, ZNF419, ZNF225,
HEMK1, GLIPR1L2, MYO15A, STARD9, ZFP14, PAAF1, CFLAR, PSPN, KLHL33, HERC2P9, MTRFR, ACOT11, BCAS4, FBXW12, TMEM192, SMAD2, LRIG2, MCF2L2, ABCC9, FER1L5, XPNPEP3, XKR9, CTCFL, ZNF470, PABIR3,
SLC13A4, PIGL, OPA3, ZNF385C, TIGD1, GOLGA2P5, DFFB, TTC16, ARL17A, IDO2, MYCBPAP, SLC30A4, SYNPO2L, TBC1D32, WFDC1, TMC2, DACT3, ZNF234, DZANK1, DNAAF1, SLC25A16, OLA1P3, RPP14, CICP27, ZNF250,
METTL6, GYG2P1, POTEC, FBXO15, EPB41L4A, METTL2B, ZNF766, LINC02210, CEACAM22P, PRSS40A, RDH16, SPEF2, ZNF431, EPPIN, ZNF519, ADAMTSL3, L2HGDH, ATXN3, DMAC2L, SLFN12L, SMYD4, RP11-286N22.8, KANSL1L, RP5-1000K24.2, PCDHA4,
SLC27A5, RP11-153M7.3, AL136097.1, NRDE2, CA5B, ANKLE1, CATSPER2, ATP1A4, GSG1, ATP9B, WHAMMP3, ABCA13, AC004813.1, RILPL1, PEX26, SLC2A11, CTC-281F24.3, ALPK1, CCDC27, GPR155, TIMM23B, HLA-V, AC156455.2, ZKSCAN3, CHRNA7
